Structure: dorsal root ganglion (part 1 of 8)
Species: Mus musculus
Database: Alliance of Genome Resources curated wild-type expression
Identifier: EMAPA:16668
Parent terms: is a spinal ganglion
Child terms with annotated genes: tail dorsal root ganglion (70); cervical dorsal root ganglion (7); thoracic dorsal root ganglion (14); lumbar dorsal root ganglion (42); sacral dorsal root ganglion (1)
Aspect: anatomical structure

Genes expressed here (3686):
- 1700025G04Rik: (TS23, RNA in situ) PMID:21267068
- 2310022B05Rik: (TS23, RNA in situ) PMID:21267068
- 2310065F04Rik (RIKEN cDNA 2310065F04 gene): (TS23, RNA in situ) PMID:21267068
- 2510009E07Rik: (TS23, RNA in situ) PMID:21267068
- 2610042L04Rik: (TS23, RNA in situ) PMID:21267068
- 2700079J08Rik: (TS20, RNA in situ) PMID:19243017
- 4732414G09Rik: (TS23, RNA in situ) PMID:21267068
- 4732419C18Rik: (TS23, RNA in situ) PMID:21267068
- 4833439L19Rik (RIKEN cDNA 4833439L19 gene): (TS23, RNA in situ) PMID:21267068
- 4921513I03Rik: (TS23, RNA in situ) PMID:21267068
- 4930503B20Rik: (TS23, RNA in situ) PMID:21267068
- 4930555G01Rik: (TS23, RNA in situ) PMID:21267068
- 4930599N23Rik: (TS23, RNA in situ) PMID:21267068
- 5031439G07Rik: (TS23, RNA in situ) PMID:21267068
- 5330438I03Rik: (TS23, RNA in situ) PMID:21267068
- 5730409E04Rik: (TS23, RNA in situ) PMID:21267068
- 5830411J07Rik: (TS23, RNA in situ) PMID:21267068
- 5830431N17Rik: (TS20, RNA in situ) PMID:19243017
- 9130024F11Rik: (TS22, RNA in situ) PMID:14681479; (TS22, RNA in situ) PMID:17953485
- 9330159F19Rik: (TS23, RNA in situ) PMID:21267068
- 9330169B04Rik: (TS23, RNA in situ) PMID:21267068
- A130023I24Rik: (TS23, RNA in situ) PMID:21267068
- A230006K03Rik: (TS23, RNA in situ) PMID:21267068
- A330009N23Rik: (TS23, RNA in situ) PMID:21267068
- A330027G23Rik: (TS23, RNA in situ) PMID:21267068
- A930018M24Rik: (TS23, RNA in situ) PMID:21267068
- Aacs: (TS22, RNA in situ) PMID:14681479; (TS23, RNA in situ) PMID:21267068
- Aadac: (TS22, RNA in situ) PMID:14681479
- Aagab: (TS23, RNA in situ) PMID:21267068
- Aak1: (TS23, RNA in situ) PMID:21267068
- Aars1: (TS22, RNA in situ) PMID:14681479
- Aass: (TS22, RNA in situ) PMID:14681479
- Aatf: (TS19, RNA in situ) PMID:11071758; (TS19, knock-in reporter) PMID:11071758
- Abat: (TS23, RNA in situ) PMID:21267068; (TS22, RNA in situ) PMID:14681479
- Abca3: (TS23, RNA in situ) PMID:21267068; (TS22, RNA in situ) PMID:14681479
- Abca7: (TS22, RNA in situ) PMID:14681479
- Abca8b: (TS22, RNA in situ) PMID:14681479
- Abcb8: (TS22, RNA in situ) PMID:14681479
- Abcb9 (ATP-binding cassette, sub-family B member 9): (TS23, RNA in situ) PMID:21267068
- Abcc1: (TS22, RNA in situ) PMID:14681479
- Abcc4: (TS22, RNA in situ) PMID:14681479
- Abcc5: (TS22, RNA in situ) PMID:14681479; (TS23, RNA in situ) PMID:21267068
- Abcd2: (TS22, RNA in situ) PMID:14681479
- Abcf1: (TS19, knock-in reporter) PMID:28542262
- Abcf2: (TS22, RNA in situ) PMID:14681479
- Abcg1: (TS19, RNA in situ) PMID:15319426; (TS23, RNA in situ) PMID:21267068; 1 more
- Abcg2 (ATP binding cassette subfamily G member 2 (Junior blood group)): (TS22, RNA in situ) PMID:14681479
- Abcg4: (TS22, RNA in situ) PMID:14681479; (TS23, RNA in situ) PMID:21267068
- Abhd17c: (TS23, RNA in situ) PMID:21267068
- Abhd18: (TS23, RNA in situ) PMID:21267068
- Abhd2: (TS23, RNA in situ) PMID:21267068
- Abhd4: (TS23, RNA in situ) PMID:21267068
- Abhd5: (TS23, RNA in situ) PMID:21267068
- Abi2: (TS24, RNA in situ) PMID:10995551
- Ablim1: (TS21, RNA in situ) PMID:15618518
- Ablim3: (TS23, RNA in situ) PMID:21267068
- Abr: (TS23, RNA in situ) PMID:21267068
- Abt1: (TS23, RNA in situ) PMID:21267068; (TS22, RNA in situ) PMID:14681479
- Abtb1: (TS23, RNA in situ) PMID:21267068
- Abtb2: (TS23, RNA in situ) PMID:21267068; (TS21, RNA in situ) PMID:15618518
- Abtb3: (TS23, RNA in situ) PMID:21267068
- Acaa1a: (TS23, RNA in situ) PMID:21267068; (TS22, RNA in situ) PMID:14681479
- Acaa1b: (TS23, RNA in situ) PMID:21267068
- Acaa2: (TS22, RNA in situ) PMID:14681479
- Acaca: (TS23, RNA in situ) PMID:21267068; (TS22, RNA in situ) PMID:14681479
- Acad8: (TS22, RNA in situ) PMID:14681479
- Acad9: (TS22, RNA in situ) PMID:14681479
- Acadl (acyl-Coenzyme A dehydrogenase, long-chain): (TS22, RNA in situ) PMID:14681479
- Acadm: (TS22, RNA in situ) PMID:14681479
- Acadvl: (TS22, RNA in situ) PMID:14681479
- Acat2: (TS23, RNA in situ) PMID:21267068; (TS22, RNA in situ) PMID:14681479
- Acat3: (TS23, RNA in situ) PMID:21267068
- Acbd5: (TS23, RNA in situ) PMID:21267068
- Ache: (TS22, RNA in situ) PMID:14681479
- Acin1: (TS24, RNA in situ) PMID:15226823
- Ackr1: (TS23, RNA in situ) PMID:21267068
- Ackr4: (TS23, RNA in situ) PMID:21267068
- Acly: (TS22, RNA in situ) PMID:14681479; (TS23, RNA in situ) PMID:21267068
- Aco1: (TS22, RNA in situ) PMID:14681479; (TS22, RNA in situ) PMID:17626619
- Aco2 (aconitase 2, mitochondrial): (TS22, RNA in situ) PMID:14681479; (TS22, RNA in situ) PMID:17626619
- Acot1: (TS22, RNA in situ) PMID:14681479
- Acot2: (TS22, RNA in situ) PMID:14681479
- Acot4: (TS22, RNA in situ) PMID:14681479
- Acot7: (TS23, RNA in situ) PMID:21267068; (TS22, RNA in situ) PMID:14681479
- Acot9: (TS23, RNA in situ) PMID:21267068
- Acox1: (TS23, RNA in situ) PMID:21267068; (TS22, RNA in situ) PMID:14681479
- Acp1: (TS22, RNA in situ) PMID:14681479
- Acp2 (acid phosphatase 2, lysosomal): (TS22, RNA in situ) PMID:14681479
- Acsbg1: (TS22, RNA in situ) PMID:14681479
- Acsl1: (TS22, RNA in situ) PMID:14681479
- Acsl3: (TS22, RNA in situ) PMID:14681479
- Acsl4: (TS23, RNA in situ) PMID:21267068; (TS22, RNA in situ) PMID:14681479
- Acsl5: (TS23, RNA in situ) PMID:21267068; (TS22, RNA in situ) PMID:14681479
- Acsl6: (TS23, RNA in situ) PMID:21267068; (TS22, RNA in situ) PMID:14681479
- Acss1: (TS22, RNA in situ) PMID:14681479
- Acss2: (TS22, RNA in situ) PMID:14681479; (TS23, RNA in situ) PMID:21267068; 1 more
- Actc1: (TS22, RNA in situ) PMID:14681479
- Actl6b (actin-like 6B): (TS20, RNA in situ) PMID:12368262; (TS23, RNA in situ) PMID:21267068
- Actr10: (TS22, RNA in situ) PMID:14681479
- Actr1a: (TS23, RNA in situ) PMID:21267068
- Acvr1b: (TS20, RNA in situ) PMID:7577669; (TS23, RNA in situ) PMID:21267068
- Acvr2b: (TS23, RNA in situ) PMID:21267068
- Adam10: (TS23, RNA in situ) PMID:21267068
- Adam11 (a disintegrin and metallopeptidase domain 11): (TS28, RNA in situ) PMID:12088751; (TS27, RNA in situ) PMID:21068328; 4 more
- Adam17: (TS19, RNA in situ) PMID:36476876
- Adam19: (TS19, RNA in situ) PMID:9622634
- Adam22: (TS27, RNA in situ) PMID:21068328; (TS22, RNA in situ) PMID:21068328
- Adam23: (TS22, RNA in situ) PMID:21068328; (TS23, RNA in situ) PMID:21267068; 1 more
- Adamts1 (ADAM metallopeptidase with thrombospondin type 1 motif 1): (TS22, RNA in situ) PMID:12466854; (TS22, RNA in situ) PMID:14681479; 1 more
- Adamts10: (TS23, RNA in situ) PMID:15355968
- Adamts15: (TS22, immunohistochemistry) PMID:24220035
- Adamts5 (ADAM metallopeptidase with thrombospondin type 1 motif 5): (TS21, immunohistochemistry) PMID:19250981; (TS22, RNA in situ) PMID:14681479; 2 more
- Adamts9: (TS23, RNA in situ) PMID:15939373
- Adap1: (TS23, RNA in situ) PMID:21267068
- Adar: (TS23, RNA in situ) PMID:21267068; (TS22, RNA in situ) PMID:14681479
- Adarb1: (TS17, RNA in situ) PMID:12466854
- Adarb2: (TS23, RNA in situ) PMID:21267068; (TS22, RNA in situ) PMID:14681479
- Adat1: (TS22, RNA in situ) PMID:14681479
- Adcy1: (TS19, RNA in situ) PMID:20692345; (TS22, RNA in situ) PMID:20692345; 5 more
- Adcy2: (TS22, RNA in situ) PMID:14681479
- Adcy3 (adenylate cyclase 3): (TS22, RNA in situ) PMID:14681479
- Adcy5: (TS22, RNA in situ) PMID:14681479
- Adcy8 (adenylate cyclase 8): (TS22, RNA in situ) PMID:14681479; (TS22, RNA in situ) PMID:17953485
- Adcy9: (TS22, RNA in situ) PMID:14681479
- Adcyap1: (TS23, RNA in situ) PMID:21267068; (TS19, RNA in situ) PMID:9729410
- Adcyap1r1: (TS19, RNA in situ) PMID:9729410; (TS22, RNA in situ) PMID:9689127
- Add2: (TS23, RNA in situ) PMID:21267068
- Adgra3: (TS17, RNA in situ) PMID:18848646
- Adgre1: (TS20, immunohistochemistry) PMID:19915564
- Adgrg1: (TS20, RNA in situ) PMID:19243017; (TS23, RNA in situ) PMID:21267068
- Adgrg2: (TS23, RNA in situ) PMID:21267068
- Adgrl2: (TS22, RNA in situ) PMID:42105753
- Adh4: (TS22, RNA in situ) PMID:14681479
- Adh5: (TS22, RNA in situ) PMID:14681479
- Adh7: (TS22, RNA in situ) PMID:14681479
- Adipor1: (TS23, RNA in situ) PMID:15939384; (TS20, RNA in situ) PMID:15939384
- Adipor2: (TS20, RNA in situ) PMID:15939384; (TS23, RNA in situ) PMID:15939384
- Adm: (TS22, immunohistochemistry) PMID:9724050; (TS20, immunohistochemistry) PMID:9724050; 4 more
- Adsl: (TS22, RNA in situ) PMID:14681479
- Adss2: (TS22, RNA in situ) PMID:14681479
- Afap1l2: (TS23, RNA in situ) PMID:21267068
- Afdn (afadin, adherens junction formation factor): (TS20, RNA in situ) PMID:19243017
- Aff1: (TS21, RNA in situ) PMID:9365243
- Aff3: (TS22, RNA in situ) PMID:14681479
- Aff4: (TS22, RNA in situ) PMID:14681479
- Agap1 (ArfGAP with GTPase domain, ankyrin repeat and PH domain 1): (TS23, RNA in situ) PMID:21267068
- Agk: (TS22, RNA in situ) PMID:14681479
- Agl: (TS23, RNA in situ) PMID:21267068
- Ago1: (TS19, RNA in situ) PMID:16036130
- Agpat3: (TS22, RNA in situ) PMID:14681479; (TS17, RNA in situ) PMID:12466854
- Agpat5: (TS23, RNA in situ) PMID:21267068; (TS22, RNA in situ) PMID:14681479
- Agps: (TS22, RNA in situ) PMID:14681479
- Agrn: (TS26, RNA in situ) PMID:11018052; (TS26, knock-in reporter) PMID:11018052
- Agtpbp1: (TS23, RNA in situ) PMID:21267068
- Ahctf1: (TS21, RNA in situ) PMID:15618518
- Ahcy (S-adenosylhomocysteine hydrolase): (TS22, RNA in situ) PMID:14681479
- Ahcyl1: (TS22, RNA in situ) PMID:14681479
- Ahnak2: (TS23, RNA in situ) PMID:21267068
- Ahr: (TS21, RNA in situ) PMID:15618518; (TS21, RNA in situ) PMID:8589437
- AI606473: (TS22, RNA in situ) PMID:14681479
- AI987944 (expressed sequence AI987944): (TS23, RNA in situ) PMID:21267068
- Aimp1: (TS23, RNA in situ) PMID:9770485; (TS23, RNA in situ) PMID:11232242; 7 more
- Aimp2 (aminoacyl tRNA synthetase complex-interacting multifunctional protein 2): (TS23, RNA in situ) PMID:21267068
- Aip: (TS27, RNA in situ) PMID:15618518; (TS21, RNA in situ) PMID:15618518
- Aire: (TS22, RNA in situ) PMID:12466854
- Ak3: (TS22, RNA in situ) PMID:14681479
- Ak4 (adenylate kinase 4): (TS22, RNA in situ) PMID:14681479
- Ak5: (TS22, RNA in situ) PMID:14681479
- Akap11: (TS23, RNA in situ) PMID:21267068
- Akap6: (TS23, RNA in situ) PMID:21267068
- Akap8: (TS22, RNA in situ) PMID:14681479
- Akirin1: (TS23, RNA in situ) PMID:21267068
- Akr1a1: (TS22, RNA in situ) PMID:14681479
- Akr1b1: (TS22, RNA in situ) PMID:14681479
- Akr1b8: (TS22, RNA in situ) PMID:14681479; (TS23, RNA in situ) PMID:21267068
- Akr1d1: (TS22, RNA in situ) PMID:14681479
- Akt1: (TS20, RT-PCR) PMID:23665221; (TS28, western) PMID:23462102
- Akt3: (TS23, RNA in situ) PMID:21267068
- Aktip: (TS23, RNA in situ) PMID:21267068
- Alcam: (TS27, RNA in situ) PMID:25826454; (TS28, RNA in situ) PMID:25826454; 6 more
- Aldh1a2: (TS22, RNA in situ) PMID:14681479; (TS16, RNA in situ) PMID:8797830
- Aldh1a3: (TS22, RNA in situ) PMID:14681479
- Aldh1l1: (TS22, RNA in situ) PMID:14681479
- Aldh7a1: (TS22, RNA in situ) PMID:14681479
- Aldh9a1: (TS22, RNA in situ) PMID:14681479
- Aldoa: (TS22, RNA in situ) PMID:14681479; (TS22, RNA in situ) PMID:17626619
- Aldoart2: (TS23, RNA in situ) PMID:21267068
- Aldob: (TS22, RNA in situ) PMID:17626619
- Aldoc: (TS22, RNA in situ) PMID:17626619; (TS22, RNA in situ) PMID:14681479
- Alg10 (ALG10 alpha-1,2-glucosyltransferase): (TS22, RNA in situ) PMID:14681479
- Alg13: (TS22, RNA in situ) PMID:14681479
- Alg2: (TS22, RNA in situ) PMID:14681479
- Alg3: (TS22, RNA in situ) PMID:14681479
- Alk: (TS23, immunohistochemistry) PMID:16458083; (TS21, immunohistochemistry) PMID:16458083; 4 more
- Alkbh8: (TS23, RNA in situ) PMID:21267068
- Als2: (TS23, RNA in situ) PMID:21267068
- Alx3: (TS23, RNA in situ) PMID:21267068
- Amd1: (TS22, RNA in situ) PMID:14681479
- Amd2: (TS22, RNA in situ) PMID:14681479
- Amelx: (TS21, immunohistochemistry) PMID:19097165
- Amer1: (TS23, RNA in situ) PMID:20503382; (TS22, RNA in situ) PMID:20503382; 1 more
- Amer2: (TS23, RNA in situ) PMID:21267068; (TS23, RNA in situ) PMID:20503382; 3 more
- Amer3: (TS23, RNA in situ) PMID:20503382; (TS17, RNA in situ) PMID:20503382; 2 more
- Amigo1: (TS23, RNA in situ) PMID:25826454; (TS17, RNA in situ) PMID:18848646; 1 more
- Amy: (TS23, RNA in situ) PMID:21267068
- Amy1: (TS23, RNA in situ) PMID:21267068; (TS22, RNA in situ) PMID:14681479
- Anapc11: (TS21, RNA in situ) PMID:15618518
- Anapc4: (TS23, RNA in situ) PMID:21267068
- Angel1: (TS23, RNA in situ) PMID:21267068
- Ankfy1 (ankyrin repeat and FYVE domain containing 1): (TS27, RNA in situ) PMID:15618518
- Ankrd13c: (TS23, RNA in situ) PMID:21267068
- Ankrd17 (ankyrin repeat domain 17): (TS23, RNA in situ) PMID:21267068; (TS25, knock-in reporter) PMID:11165478
- Ankrd39: (TS23, RNA in situ) PMID:21267068
- Ankrd46 (ankyrin repeat domain 46): (TS23, RNA in situ) PMID:21267068
- Ankrd6: (TS23, RNA in situ) PMID:12203740; (TS20, RNA in situ) PMID:12203740
- Ano10: (TS20, RNA in situ) PMID:19059364; (TS22, RNA in situ) PMID:18729231; 1 more
- Ano2: (TS22, RNA in situ) PMID:18729231
- Ano3: (TS24, RNA in situ) PMID:18729231; (TS19, RNA in situ) PMID:19059364; 1 more
- Ano4: (TS23, RNA in situ) PMID:21267068
- Ano6: (TS22, RNA in situ) PMID:18729231
- Ano8: (TS22, RNA in situ) PMID:19059364; (TS22, RNA in situ) PMID:18729231; 3 more
- Anp32a (acidic nuclear phosphoprotein 32 family member A): (TS22, RNA in situ) PMID:14681479
- Anxa9: (TS23, RNA in situ) PMID:21267068
- Ap1g1: (TS28, immunohistochemistry) PMID:19838196
- Ap1m1: (TS27, RNA in situ) PMID:11591131
- Ap1m2 (adaptor protein complex AP-1, mu 2 subunit): (TS27, RNA in situ) PMID:11591131
- Ap2a1: (TS23, RNA in situ) PMID:21267068
- Ap2b1: (TS22, RNA in situ) PMID:14681479
- Ap2m1: (TS22, RNA in situ) PMID:14681479
- Ap3b2: (TS23, RNA in situ) PMID:21267068; (TS22, RNA in situ) PMID:7671305
- Ap3m2: (TS23, RNA in situ) PMID:21267068
- Ap3s2: (TS23, RNA in situ) PMID:21267068
- Apba1: (TS23, RNA in situ) PMID:21267068
- Apba2: (TS22, RNA in situ) PMID:14681479
- Apbb1: (TS22, RNA in situ) PMID:14681479; (TS23, RNA in situ) PMID:21267068
- Apc: (TS23, RNA in situ) PMID:21267068
- Apc2: (TS18, RNA in situ) PMID:15018807; (TS23, RNA in situ) PMID:21267068
- Apeh: (TS23, RNA in situ) PMID:21267068
- Apex1: (TS21, RT-PCR) PMID:21425081; (TS23, RNA in situ) PMID:21267068
- Aph1b: (TS23, RNA in situ) PMID:21267068
- Aplp1: (TS23, RNA in situ) PMID:21267068
- Apoe: (TS22, RNA in situ) PMID:14681479
- App: (TS21, immunohistochemistry) PMID:8207383; (TS17, RNA in situ) PMID:12466854; 5 more
- Arf3: (TS22, RNA in situ) PMID:14681479
- Arf4: (TS23, RNA in situ) PMID:21267068
- Arfgap2 (ARF GTPase activating protein 2): (TS21, RNA in situ) PMID:15618518
- Arfgef3: (TS23, RNA in situ) PMID:21267068
- Arg1: (TS22, RNA in situ) PMID:14681479; (TS23, RNA in situ) PMID:21267068; 4 more
- Arg2: (TS22, RNA in situ) PMID:14681479
- Arhgap12: (TS23, RNA in situ) PMID:21267068
- Arhgap21: (TS23, RNA in situ) PMID:21267068
- Arhgap24: (TS23, RNA in situ) PMID:21267068
- Arhgap39: (TS23, RNA in situ) PMID:21267068
- Arhgap5: (TS22, RNA in situ) PMID:17953485; (TS22, RNA in situ) PMID:14681479
- Arhgdib: (TS23, RNA in situ) PMID:21267068
- Arhgdig: (TS23, RNA in situ) PMID:21267068
- Arhgef10: (TS20, RNA in situ) PMID:14508709; (TS21, RT-PCR) PMID:14508709
- Arhgef2: (TS22, RNA in situ) PMID:12799088
- Arhgef7: (TS24, RNA in situ) PMID:12799088
- Arhgef9: (TS21, RNA in situ) PMID:11168555
- Arid1a (AT-rich interaction domain 1A): (TS27, RNA in situ) PMID:15618518; (TS22, RNA in situ) PMID:14681479; 1 more
- Arid1b: (TS22, RNA in situ) PMID:14681479
- Arid3a: (TS17, RNA in situ) PMID:39479525; (TS19, RNA in situ) PMID:39479525
- Arid3b (AT-rich interaction domain 3B): (TS20, RNA in situ) PMID:39479525; (TS19, RNA in situ) PMID:39479525; 2 more
- Arid5a: (TS23, RNA in situ) PMID:21267068; (TS22, RNA in situ) PMID:14681479
- Arl11: (TS23, RNA in situ) PMID:21267068
- Arl4a (ADP-ribosylation factor-like 4A): (TS24, RNA in situ) PMID:10980193; (TS22, RNA in situ) PMID:10980193; 1 more
- Arl4c: (TS23, RNA in situ) PMID:21267068
- Arl4d: (TS23, RNA in situ) PMID:21267068
- Arl5a: (TS23, RNA in situ) PMID:21267068
- Arl8a: (TS23, RNA in situ) PMID:21267068
- Armcx1: (TS23, RNA in situ) PMID:21267068
- Armcx2: (TS19, RNA in situ) PMID:15759267
- Armh4: (TS21, RNA in situ) PMID:31655130; (TS20, RNA in situ) PMID:31655130
- Arnt (aryl hydrocarbon receptor nuclear translocator): (TS27, RNA in situ) PMID:12502753; (TS25, RNA in situ) PMID:12502753; 3 more
- Arnt2: (TS21, RNA in situ) PMID:12502753; (TS21, RNA in situ) PMID:15618518; 6 more
- Arpc4: (TS23, RNA in situ) PMID:21267068
- Arpc5l: (TS23, RNA in situ) PMID:21267068
- Arrb1: (TS23, RNA in situ) PMID:21267068
- Arrb2: (TS23, RNA in situ) PMID:21267068
- Art1: (TS22, RNA in situ) PMID:14681479
- Arxes1: (TS23, RNA in situ) PMID:21267068
- Asap1: (TS19, RNA in situ) PMID:20059953; (TS17, RNA in situ) PMID:20059953
- Ascc1: (TS25, RNA in situ) PMID:26924529
- Ascl1: (TS27, RNA in situ) PMID:15618518; (TS21, RNA in situ) PMID:15618518
- Asf1b: (TS27, RNA in situ) PMID:15618518
- Asic3: (TS23, RNA in situ) PMID:21267068
- Asic4 (acid-sensing ion channel family member 4): (TS23, RNA in situ) PMID:21267068
- Asl: (TS22, RNA in situ) PMID:14681479
- Asns: (TS22, RNA in situ) PMID:14681479; (TS23, RNA in situ) PMID:21267068
- Aspa: (TS23, RNA in situ) PMID:21267068; (TS22, RNA in situ) PMID:14681479
- Asrgl1: (TS22, RNA in situ) PMID:14681479
- Ass1: (TS22, RNA in situ) PMID:14681479
- Astn2: (TS23, RNA in situ) PMID:21267068
- Asxl1: (TS17, RNA in situ) PMID:16412590; (TS18, RNA in situ) PMID:16412590
- Atad1: (TS23, RNA in situ) PMID:21267068
- Atat1: (TS28, RT-PCR) PMID:23275437; (TS28, RNA in situ) PMID:23275437
- Atcay: (TS23, RNA in situ) PMID:21267068; (TS24, RNA in situ) PMID:14556008
- Ate1: (TS17, knock-in reporter) PMID:12098698; (TS23, RNA in situ) PMID:21267068
- Atf5: (TS23, RNA in situ) PMID:21267068; (TS22, RNA in situ) PMID:14681479
- Atf6b: (TS22, RNA in situ) PMID:14681479; (TS23, RNA in situ) PMID:21267068; 1 more
- Atf7ip (activating transcription factor 7 interacting protein): (TS22, RNA in situ) PMID:10777215; (TS24, RNA in situ) PMID:10777215
- Atg12: (TS23, RNA in situ) PMID:21267068
- Atic (5-aminoimidazole-4-carboxamide ribonucleotide formyltransferase/IMP cyclohydrolase): (TS22, RNA in situ) PMID:14681479
- Atm: (TS27, RNA in situ) PMID:9697112; (TS22, RNA in situ) PMID:14681479; 2 more
- Atoh7: (TS21, RNA in situ) PMID:15618518
- Atoh8: (TS22, knock-in reporter) PMID:25578518
- Atp11a: (TS23, RNA in situ) PMID:21267068
- Atp13a2: (TS23, RNA in situ) PMID:21267068
- Atp1a1: (TS22, RNA in situ) PMID:14681479; (TS21, RNA in situ) PMID:15618518
- Atp1a2: (TS22, RNA in situ) PMID:14681479
- Atp1a3: (TS22, RNA in situ) PMID:14681479
- Atp1b1: (TS23, RNA in situ) PMID:21267068; (TS22, RNA in situ) PMID:14681479
- Atp2b1: (TS22, RNA in situ) PMID:14681479; (TS23, RNA in situ) PMID:10434059
- Atp2b2: (TS23, RNA in situ) PMID:10434059; (TS23, RNA in situ) PMID:21267068; 4 more
- Atp2b3 (ATPase, Ca++ transporting, plasma membrane 3): (TS22, RNA in situ) PMID:14681479; (TS23, RNA in situ) PMID:10434059; 1 more
- Atp2b4: (TS26, RNA in situ) PMID:10434059
- Atp5f1a: (TS22, RNA in situ) PMID:14681479
- Atp5f1b: (TS22, RNA in situ) PMID:14681479
- Atp5f1c: (TS22, RNA in situ) PMID:14681479
- Atp5f1d: (TS22, RNA in situ) PMID:14681479
- Atp5if1: (TS23, RNA in situ) PMID:21267068
- Atp5mc3: (TS22, RNA in situ) PMID:14681479
- Atp5mf: (TS22, RNA in situ) PMID:14681479
- Atp5mg: (TS22, RNA in situ) PMID:14681479
- Atp5pb (ATP synthase peripheral stalk-membrane subunit b): (TS22, RNA in situ) PMID:14681479
- Atp5pd: (TS22, RNA in situ) PMID:14681479
- Atp5pf (ATP synthase peripheral stalk subunit F6): (TS22, RNA in situ) PMID:12466854; (TS22, RNA in situ) PMID:14681479; 1 more
- Atp5po: (TS22, RNA in situ) PMID:12466854; (TS17, RNA in situ) PMID:12466854
- Atp6ap1: (TS23, RNA in situ) PMID:21267068; (TS22, RNA in situ) PMID:14681479
- Atp6v0a1: (TS22, RNA in situ) PMID:14681479
- Atp6v0b: (TS23, RNA in situ) PMID:21267068; (TS22, RNA in situ) PMID:14681479
- Atp6v0c: (TS22, RNA in situ) PMID:14681479; (TS23, RNA in situ) PMID:21267068
- Atp6v0d1: (TS23, RNA in situ) PMID:21267068; (TS22, RNA in situ) PMID:14681479
- Atp6v0e2: (TS22, RNA in situ) PMID:14681479; (TS21, RNA in situ) PMID:15618518; 2 more
- Atp6v1a: (TS23, RNA in situ) PMID:21267068; (TS22, RNA in situ) PMID:14681479
- Atp6v1b1: (TS22, RNA in situ) PMID:14681479; (TS23, RNA in situ) PMID:21267068
- Atp6v1b2: (TS24, RNA in situ) PMID:15226823; (TS22, RNA in situ) PMID:14681479; 1 more
- Atp6v1c1: (TS22, RNA in situ) PMID:14681479; (TS23, RNA in situ) PMID:21267068
- Atp6v1d (ATPase, H+ transporting, lysosomal V1 subunit D): (TS23, RNA in situ) PMID:21267068; (TS22, RNA in situ) PMID:14681479
- Atp6v1e1: (TS23, RNA in situ) PMID:21267068; (TS22, RNA in situ) PMID:14681479
- Atp6v1f: (TS23, RNA in situ) PMID:21267068; (TS22, RNA in situ) PMID:14681479
- Atp6v1g1: (TS23, RNA in situ) PMID:21267068; (TS22, RNA in situ) PMID:14681479
- Atp6v1g2: (TS22, RNA in situ) PMID:14681479
- Atp6v1h: (TS22, RNA in situ) PMID:14681479
- Atp7b: (TS22, RNA in situ) PMID:14681479
- Atp8a1: (TS23, RNA in situ) PMID:21267068; (TS28, knock-in reporter); 2 more
- Atp8a2: (TS23, RNA in situ) PMID:21267068; (TS28, RNA in situ) PMID:11015572; 1 more
- Atp9a: (TS25, RNA in situ) PMID:11015572
- Atp9b: (TS25, RNA in situ) PMID:11015572
- Atrn (attractin): (TS23, RNA in situ) PMID:21267068
- Atrx: (TS21, RNA in situ) PMID:21672208; (TS19, RNA in situ) PMID:21672208; 2 more
- Atxn2: (TS23, RNA in situ) PMID:21267068
- Atxn7: (TS23, immunohistochemistry) PMID:12039035; (TS21, immunohistochemistry) PMID:12039035; 2 more
- AU021063: (TS23, RNA in situ) PMID:21267068
- AU040320: (TS23, RNA in situ) PMID:21267068
- Aurkaip1: (TS22, RNA in situ) PMID:14681479
- Auts2: (TS22, RNA in situ) PMID:14681479
- Avil: (TS19, RNA in situ) PMID:18160648; (TS27, RNA in situ) PMID:18160648; 10 more
- Avl9: (TS23, RNA in situ) PMID:21267068
- Avp: (TS22, RNA in situ) PMID:14681479; (TS22, RNA in situ) PMID:17953485
- B230354K17Rik: (TS23, RNA in situ) PMID:21267068
- B3galnt1: (TS22, RNA in situ) PMID:14681479; (TS23, RNA in situ) PMID:21267068
- B3galt5: (TS17, RNA in situ) PMID:12466854
- B3gat2: (TS22, RNA in situ) PMID:14681479
- B3gat3: (TS22, RNA in situ) PMID:14681479
- B3gnt2 (UDP-GlcNAc:betaGal beta-1,3-N-acetylglucosaminyltransferase 2): (TS21, RNA in situ) PMID:24105809
- B3gnt5: (TS18, RNA in situ) PMID:11384981
- B3gnt8: (TS22, RNA in situ) PMID:14681479
- B4galnt1: (TS22, RNA in situ) PMID:14681479; (TS23, RNA in situ) PMID:21267068
- B4galt2: (TS22, RNA in situ) PMID:14681479
- B4galt3: (TS22, RNA in situ) PMID:14681479
- B4galt5: (TS22, RNA in situ) PMID:14681479; (TS23, RNA in situ) PMID:21267068
- B4galt6: (TS22, RNA in situ) PMID:14681479; (TS23, RNA in situ) PMID:21267068
- B4gat1: (TS23, RNA in situ) PMID:21267068; (TS22, RNA in situ) PMID:14681479
- B830012L14Rik: (TS23, RNA in situ) PMID:21706278
- Bace2 (beta-site APP-cleaving enzyme 2): (TS22, RNA in situ) PMID:12466854; (TS22, RNA in situ) PMID:14681479; 1 more
- Bach1: (TS22, RNA in situ) PMID:14681479; (TS17, RNA in situ) PMID:12466854
- Bach2: (TS23, RNA in situ) PMID:21267068; (TS21, RNA in situ) PMID:15618518
- Bambi: (TS22, RNA in situ) PMID:14681479
- Barx1: (TS17, RNA in situ) PMID:9122247; (TS27, RNA in situ) PMID:15618518
- Barx2: (TS17, RNA in situ) PMID:9122247; (TS21, RNA in situ) PMID:15618518; 2 more
- Basp1: (TS17, RNA in situ) PMID:20059953; (TS15, RNA in situ) PMID:20059953; 1 more
- Batf2: (TS23, RNA in situ) PMID:21267068
- Baz1b: (TS21, RNA in situ) PMID:15618518
- Baz2a: (TS21, RNA in situ) PMID:15618518; (TS27, RNA in situ) PMID:15618518
- Baz2b: (TS21, RNA in situ) PMID:15618518; (TS27, RNA in situ) PMID:15618518
- Bbln: (TS23, RNA in situ) PMID:21267068
- Bbs9: (TS23, RNA in situ) PMID:21267068
- Bbx: (TS27, RNA in situ) PMID:15618518
- BC002059: (TS27, RT-PCR) PMID:36417851; (TS24, RT-PCR) PMID:36417851; 2 more
- BC027582: (TS23, RNA in situ) PMID:21267068
- BC061237: (TS23, RNA in situ) PMID:21267068
- Bcam: (TS23, RNA in situ) PMID:25826454; (TS22, RNA in situ) PMID:25826454; 1 more
- Bcap29: (TS23, RNA in situ) PMID:21267068
- Bcas2: (TS23, RNA in situ) PMID:21267068
- Bcat2: (TS22, RNA in situ) PMID:14681479
- Bche: (TS22, RNA in situ) PMID:14681479
- Bckdhb: (TS22, RNA in situ) PMID:14681479
- Bcl11a: (TS21, RNA in situ) PMID:15618518
- Bcl2: (TS20, immunohistochemistry) PMID:8030757
- Bcl7a: (TS23, RNA in situ) PMID:21267068
- Bco1: (TS22, RNA in situ) PMID:14681479
- Bcor (BCL6 interacting corepressor): (TS19, RNA in situ) PMID:17344103
- Bcr: (TS20, RNA in situ) PMID:19026994; (TS17, RNA in situ) PMID:19026994
- Bcs1l: (TS27, immunohistochemistry) PMID:17049929; (TS23, immunohistochemistry) PMID:17049929; 1 more
- Bdh1: (TS23, RNA in situ) PMID:21267068; (TS22, RNA in situ) PMID:14681479
- Bdnf: (TS20, RNA in situ) PMID:18760367; (TS22, RNA in situ) PMID:14681479; 1 more
- Bdp1: (TS22, RNA in situ) PMID:14681479; (TS23, RNA in situ) PMID:21267068
- Bex1: (TS21, RNA in situ) PMID:33100228; (TS23, RNA in situ) PMID:21267068
- Bex2: (TS23, RNA in situ) PMID:21267068; (TS21, RNA in situ) PMID:33100228
- Bex3: (TS21, RNA in situ) PMID:25948268; (TS19, RNA in situ) PMID:25948268; 1 more
- Bglap3: (TS23, RNA in situ) PMID:21267068
- Bhlhb9: (TS23, RNA in situ) PMID:21267068
- Bhlhe22: (TS27, RNA in situ) PMID:15618518; (TS22, RNA in situ) PMID:14681479
- Bhlhe23: (TS21, RNA in situ) PMID:11863370
- Bicc1 (BicC family RNA binding protein 1): (TS20, immunohistochemistry) PMID:24594709
- Bicd1: (TS23, RNA in situ) PMID:21267068
- Bicd2: (TS23, RNA in situ) PMID:21267068
- Bicdl1: (TS15, RNA in situ) PMID:20360680; (TS21, RNA in situ) PMID:20360680; 2 more
- Bicral: (TS22, RNA in situ) PMID:14681479
- Birc5: (TS22, immunohistochemistry) PMID:9990045
- Bkgd: (TS23, RNA in situ) PMID:21267068
- Blk: (TS17, immunohistochemistry)
- Bltp2: (TS23, RNA in situ) PMID:21267068
- Bmerb1: (TS23, RNA in situ) PMID:21267068; (TS28, RT-PCR) PMID:25099998
- Bmi1: (TS22, RNA in situ) PMID:14681479
- Bmp4: (TS20, immunohistochemistry) PMID:23665221; (TS22, RNA in situ) PMID:14681479
- Bmp6: (TS17, immunohistochemistry) PMID:8421061
- Bmper: (TS20, RNA in situ) PMID:19026994; (TS17, RNA in situ) PMID:14516682; 1 more
- Bmpr1a: (TS22, RNA in situ) PMID:14681479; (TS20, immunohistochemistry) PMID:23665221; 1 more
- Bmpr1b: (TS20, immunohistochemistry) PMID:23665221
- Bmpr2: (TS23, RNA in situ) PMID:21267068; (TS24, RNA in situ) PMID:9303341
- Bmx: (TS20, RNA in situ) PMID:11382770
- Bnc1: (TS27, immunohistochemistry) PMID:26923665
- Bnc2: (TS27, immunohistochemistry) PMID:26923665
- Bnip3l: (TS22, RNA in situ) PMID:14681479
- Bnip5: (TS23, RNA in situ) PMID:21267068
- Brap: (TS21, RNA in situ) PMID:15618518; (TS23, RNA in situ) PMID:21267068
- Brd2: (TS19, immunohistochemistry) PMID:15063089; (TS23, immunohistochemistry) PMID:15063089; 4 more
- Brd3: (TS27, RNA in situ) PMID:15618518; (TS21, RNA in situ) PMID:15618518
- Brd4: (TS27, RNA in situ) PMID:15618518; (TS21, RNA in situ) PMID:15618518
- Brd8: (TS23, RNA in situ) PMID:21267068
- Brinp1: (TS23, RNA in situ) PMID:21267068
- Brk1 (BRICK1, SCAR/WAVE actin-nucleating complex subunit): (TS21, knock-in reporter) PMID:20861187; (TS22, RNA in situ) PMID:20861187
- Brpf1: (TS21, RNA in situ) PMID:15618518; (TS27, knock-in reporter) PMID:24646517; 1 more
- Brwd1: (TS22, RNA in situ) PMID:12466854; (TS22, RNA in situ) PMID:14681479; 2 more
- Bsg: (TS21, RNA in situ) PMID:9639355; (TS23, RNA in situ) PMID:9639355; 1 more
- Bsn: (TS23, RNA in situ) PMID:21267068
- Btf3: (TS21, RNA in situ) PMID:15618518; (TS22, RNA in situ) PMID:14681479; 1 more
- Btf3l4: (TS22, RNA in situ) PMID:14681479
- Btg3: (TS17, RNA in situ) PMID:12466854; (TS22, RNA in situ) PMID:12466854
- Btrc (beta-transducin repeat containing protein): (TS23, RNA in situ) PMID:21267068
- C130070B15Rik: (TS23, RNA in situ) PMID:21267068
- C2cd2: (TS17, RNA in situ) PMID:12466854; (TS22, RNA in situ) PMID:12466854
- C9orf72: (TS23, RNA in situ) PMID:21267068
- Ca1: (TS22, RNA in situ) PMID:14681479
- Ca10: (TS22, RNA in situ) PMID:14681479; (TS23, RNA in situ) PMID:21267068
- Ca11: (TS23, RNA in situ) PMID:21267068; (TS22, RNA in situ) PMID:14681479; 1 more
- Ca12: (TS22, RNA in situ) PMID:14681479
- Ca15: (TS22, RNA in situ) PMID:14681479; (TS22, RNA in situ) PMID:17626619
- Ca2: (TS22, RNA in situ) PMID:14681479
